epithelial cilium movement involved in determination of left/right asymmetry
Xenopus laevis, Gene Ontology annotations

The movement of cilia of epithelial cells of the Left Right Organizer (LRO), also referred to as the node in mouse or the Kupffer's vesicle in zebrafish, resulting in the leftward fluid flow across the LRO and generation or transport of a signal which determines asymmetry in an organism's body plan with respect to the left and right halves.

Identifier: GO:0060287
Synonyms: cilium movement involved in determinationof L/R asymmetry
Parent terms: is a epithelial cilium movement involved in extracellular fluid movement; part of determination of left/right symmetry
Aspect: biological process
Evidence codes: ISS sequence or structural similarity

Genes annotated directly (1):
- dnaaf11.L (dynein axonemal assembly factor 11 L homeolog): acts upstream of or within, ISS
